Organism: Homo sapiens
Source: Rat Genome Database disease ontology annotations
Evidence codes: ISO sequence orthology

Genes annotated directly (5):
- IL17A (interleukin 17A): ISO PMID:24614654
- RIPK3 (receptor interacting serine/threonine kinase 3): ameliorates, ISO PMID:27524612
- IL33 (interleukin 33): ISO PMID:23892028 | treatment, ISO PMID:23892028
- IL18 (interleukin 18): treatment, ISO PMID:21536791
- SERPINF1 (serpin family F member 1): severity, ISO PMID:25515118

Further genes annotated to more specific terms (1):
ASIP

Disease: Staphylococcal Skin Infections
Infections to the skin caused by bacteria of the genus STAPHYLOCOCCUS.
Identifier: DOID:9005966
Synonyms: Skin Staphylococcal Disease; Skin Staphylococcal Diseases; Skin Staphylococcal Infection
Parent terms: is a Bacterial Skin Diseases; is a Staphylococcal Infections
Child terms with annotated genes: Furunculosis (1)
